# PD089684

Organism: Homo sapiens
Source: Probes & Drugs

Targets (11):
- CHRNA1 (cholinergic receptor nicotinic alpha 1 subunit): cellular pActivity 8.41
- CHRNA3 (cholinergic receptor nicotinic alpha 3 subunit): cellular pActivity 9.24
- CHRNA4 (cholinergic receptor nicotinic alpha 4 subunit): cellular pActivity 8.21
- CHRNB1 (cholinergic receptor nicotinic beta 1 subunit): cellular pActivity 8.41
- CHRNB2 (cholinergic receptor nicotinic beta 2 subunit): cellular pActivity 8.07
- CHRNB4 (cholinergic receptor nicotinic beta 4 subunit): cellular pActivity 9.24
- CHRND (cholinergic receptor nicotinic delta subunit): cellular pActivity 8.41
- CHRNG (cholinergic receptor nicotinic gamma subunit): cellular pActivity 8.41
- SLC6A2 (solute carrier family 6 member 2): cellular pActivity 6.01
- SLC6A3 (solute carrier family 6 member 3): cellular pActivity 6.68
- SLC6A4 (solute carrier family 6 member 4): cellular pActivity 4.8
